Organism: Homo sapiens
Source: Harmonizome dataset HMDB Metabolites of Enzymes
Set type: metabolite
Association: protein-metabolite associations by manual literature curation
Measurement: association by literature curation

Genes (34):
- LIPF (lipase F, gastric type)
- PNLIPRP1 (pancreatic lipase related protein 1)
- APOA4 (apolipoprotein A4)
- SLC27A1 (solute carrier family 27 member 1)
- MOGAT3 (monoacylglycerol O-acyltransferase 3)
- APOA5 (apolipoprotein A5)
- LIPC (lipase C, hepatic type)
- CPT1B (carnitine palmitoyltransferase 1B)
- CETP (cholesteryl ester transfer protein)
- LIPA (lipase A, lysosomal acid type)
- CEL (carboxyl ester lipase)
- MOGAT1 (monoacylglycerol O-acyltransferase 1)
- APOC3 (apolipoprotein C3)
- APOA1 (apolipoprotein A1)
- DGAT1 (diacylglycerol O-acyltransferase 1)
- CES1 (carboxylesterase 1)
- PNPLA4 (patatin like domain 4, phospholipase and triacylglycerol lipase)
- PLB1 (phospholipase B1)
- PNLIP (pancreatic lipase)
- MOGAT2 (monoacylglycerol O-acyltransferase 2)
- APOB (apolipoprotein B)
- DGAT2 (diacylglycerol O-acyltransferase 2)
- LIPE (lipase E, hormone sensitive type)
- PNPLA3 (patatin like domain 3, 1-acylglycerol-3-phosphate O-acyltransferase)
- PNLIPRP2 (pancreatic lipase related protein 2 (gene/pseudogene))
- LIPG (lipase G, endothelial type)
- CD36 (CD36 molecule (CD36 blood group))
- P4HB (prolyl 4-hydroxylase subunit beta)
- CPT2 (carnitine palmitoyltransferase 2)
- MGLL (monoglyceride lipase)
- MTTP (microsomal triglyceride transfer protein)
- LPL (lipoprotein lipase)
- CPT1A (carnitine palmitoyltransferase 1A)
- APOE (apolipoprotein E)

Set: TG(22:4(7Z,10Z,13Z,16Z)/20:0/20:5(5Z,8Z,11Z,14Z,17Z))
Link: http://www.hmdb.ca/metabolites/HMDB54681
